regulation of response to DNA damage checkpoint signaling
Macaca mulatta, Gene Ontology annotations

Any process that modulates the frequency, rate or extent of response to DNA damage checkpoint signaling.

Identifier: GO:1902153
Synonyms: regulation of DNA damage checkpoint effector process; regulation of response to signal involved in DNA damage checkpoint
Parent terms: is a regulation of response to DNA integrity checkpoint signaling
Regulates: regulates response to DNA damage checkpoint signaling
Aspect: biological process
Evidence codes: IEA electronic annotation

Genes annotated directly (1):
- CCND2 (cyclin D2): involved in, IEA
